resistance to wortmannin
Schizosaccharomyces pombe, PomBase single-locus phenotype annotations

An increased chemical resistance phenotype observed in the vegetative growth phase of the life cycle in which cells grow in the presence of a higher concentration of wortmannin than normal.

Identifier: FYPO:0009060
Synonyms: resistance to wortmannin during vegetative growth; resistant to wortmannin
Parent terms: is a increased resistance to chemical during vegetative growth

Genes whose perturbation gives this phenotype (52):
- SPOM_SPBC17A3.05C (J domain-containing protein): SPBC17A3.05cdelta (deletion, microscopy) PMID:31657618
- fkh2 (DNA-binding forkhead transcription factor Fkh2): fkh2delta (deletion, microscopy) PMID:31657618
- mug30 (ubiquitin-protein ligase E3): mug30delta (deletion, microscopy) PMID:31657618
- yhb1 (nitric oxide dioxygenase): yhb1delta (deletion, microscopy) PMID:31657618
- mug57 (protein mug57): mug57delta (deletion, microscopy) PMID:31657618
- fab1 (1-phosphatidylinositol-3-phosphate 5-kinase Fab1): fab1delta (deletion, microscopy) PMID:31657618
- atp14 (F1-ATPase subunit H): atp14delta (deletion, microscopy) PMID:31657618
- rnh203 (ribonuclease H2 complex subunit): rnh203delta (deletion, microscopy) PMID:31657618
- SPOM_SPBC19G7.18C (uncharacterized protein): mrx17delta (deletion, microscopy) PMID:31657618
- spo4 (serine/threonine protein kinase (DDK family) Spo4): spo4delta (deletion, microscopy) PMID:31657618
- dpp1 (dipeptidyl peptidase): dpp1delta (deletion, microscopy) PMID:31657618
- wos2 (p23 chaperone protein wos2): wos2delta (deletion, microscopy) PMID:31657618
- lsm8 (U6 snRNP-associated protein Lsm8): lsm8delta (deletion, microscopy) PMID:31657618
- otg3 (alpha-1,3-galactosyltransferase Otg3): otg3delta (deletion, microscopy) PMID:31657618
- sip1 (Pof6-interacting protein Sip1 AP-1 accessory protein): sip1delta (deletion, microscopy) PMID:31657618
- hri1 (eIF2 alpha kinase Hri1): hri1delta (deletion, microscopy) PMID:31657618
- dip1 (endocytosis protein Dip1): dip1delta (deletion, microscopy) PMID:31657618
- ash2 (Set1C complex and Lid2 complex subunit Ash2-trithorax family): ash2delta (deletion, microscopy) PMID:31657618
- lap2 (aminopeptidase Lap2): lap2delta (deletion, microscopy) PMID:31657618
- cmc1 (cytochrome c oxidase assembly protein Cmc1): cmc2delta (deletion, microscopy) PMID:31657618
- SPOM_SPBPB21E7.05 (uncharacterized protein): SPBPB21E7.05delta (deletion, microscopy) PMID:31657618
- mug2 (protein mug2): mug2delta (deletion, microscopy) PMID:31657618
- rpl302 (60S ribosomal protein L3): rpl302delta (deletion, microscopy) PMID:31657618
- ppr1 (PPR repeat-containing protein Ppr1): ppr1delta (deletion, microscopy) PMID:31657618
- erv29 (cargo receptor protein): erv29delta (deletion, microscopy) PMID:31657618
- rlp1 (RecA family ATPase Rlp1): rlp1delta (deletion, microscopy) PMID:31657618
- pda1 (pyruvate dehydrogenase e1 component alpha subunit Pda1): pda1delta (deletion, microscopy) PMID:31657618
- gsk3 (serine/threonine protein kinase Gsk3): gsk3delta (deletion, microscopy) PMID:31657618
- SPOM_SPCC1020.07 (pseudouridine-5'-phosphatase): SPCC1020.07delta (deletion, microscopy) PMID:31657618
- atp10 (F1-F0 ATPase assembly protein): atp10delta (deletion, microscopy) PMID:31657618
- SPOM_SPCC1620.12C (GTPase-activating protein): SPCC1620.12cdelta (deletion, microscopy) PMID:31657618
- fap1 (L-pipecolate oxidase): fap1delta (deletion, microscopy) PMID:31657618
- lys12 (homoisocitrate dehydrogenase Lys12): lys12delta (deletion, microscopy) PMID:31657618
- rps1402 (40S ribosomal protein uS11): rps1402delta (deletion, microscopy) PMID:31657618
- thi2 (thiamine thiazole synthase): thi2delta (deletion, microscopy) PMID:31657618
- spn6 (septin Spn6): spn6delta (deletion, microscopy) PMID:31657618
- SPOM_SPCC70.10 (uncharacterized protein): SPCC70.10delta (deletion, microscopy) PMID:31657618
- SPOM_SPAC227.17C (uncharacterized protein): rea1delta (deletion, microscopy) PMID:31657618
- nup184 (nucleoporin Nup184): nup184delta (deletion, microscopy) PMID:31657618
- coq6 (monooxygenase Coq6): coq6delta (deletion, microscopy) PMID:31657618
- cdk11 (Cdk11-cyclinL compex kinase subunit Cdk11): cdk11delta (deletion, microscopy) PMID:31657618
- nbl1 (borealin N terminal domain-containing protein): nbl1delta (deletion, microscopy) PMID:31657618
- SPOM_SPCC576.02 (hydantoin racemase family protein): SPCC576.02delta (deletion, microscopy) PMID:31657618
- dph4 (diphthamide biosynthesis protein Dph4): dph4delta (deletion, microscopy) PMID:31657618
- dak1 (dihydroxyacetone kinase Dak1): dak1delta (deletion, microscopy) PMID:31657618
- hri2 (eIF2 alpha kinase Hri2): hri2delta (deletion, microscopy) PMID:31657618
- emc3 (protein Emc3): emc3delta (deletion, microscopy) PMID:31657618
- SPOM_SPBC8D2.18C (adenosylhomocysteinase): sah1delta (deletion, microscopy) PMID:31657618
- sec71 (Sec7 domain-containing protein sec71): sec71delta (deletion, microscopy) PMID:31657618
- rlc1 (myosin II regulatory light chain Rlc1): rlc1delta (deletion, microscopy) PMID:31657618
- qcr9 (ubiquinol--cytochrome-c reductase subunit 9): qcr9delta (deletion, microscopy) PMID:31657618
- arg5 (arginine specific carbamoyl-phosphate synthase subunit Arg5): arg5delta (deletion, microscopy) PMID:31657618
